Gene list: map3k8
Species: Danio rerio
Database: FishEnrichr library GO Biological Process 2018
Set type: genes annotated to a Gene Ontology biological process

Genes (11):
- pak2b (p21 protein (Cdc42/Rac)-activated kinase 2b)
- map3k19 (mitogen-activated protein kinase kinase kinase 19)
- pak2a (p21 protein (Cdc42/Rac)-activated kinase 2a)
- map3k14a (mitogen-activated protein kinase kinase kinase 14a)
- map2k2a (mitogen-activated protein kinase kinase 2a)
- tnika (TRAF2 and NCK interacting kinase a)
- pak6b (p21 protein (Cdc42/Rac)-activated kinase 6b)
- unc119a1 (unc-119 lipid binding chaperone a1)
- si:zfos-2326c3
- map2k2b (mitogen-activated protein kinase kinase 2b)
- tnikb (TRAF2 and NCK interacting kinase b)
